Amblyornis macgregoriae: curated Gene Ontology annotations
Source: UniProt-GOA
Evidence codes: ISS sequence or structural similarity

mitochondrial inner membrane (cellular component, GO:0005743)
- MT-CYB (Cytochrome b): located in, ISS
